# mmu00052 Galactose metabolism

Organism: Mus musculus
Source: miEAA, miRWalk Pathways mature

microRNAs (6):
- mmu-miR-340-5p
- mmu-miR-124-3p
- mmu-miR-7b-5p
- mmu-miR-181b-5p
- mmu-miR-26a-5p
- mmu-miR-9-5p
